Organism: Mus musculus
Source: TFLink, small- and large-scale evidence

Targets (1):
Nfkb1

Transcription factor: Cd7 (CD7 antigen)
